Kallikrein hypertension
Homo sapiens, Enrichr library Rare Diseases GeneRIF ARCHS4 Predictions

Set type: genes associated with a disease
Resource: https://www.ncbi.nlm.nih.gov/gene/about-generif

Genes (200):
CYP2D6, SERPIND1, FGG, EPAS1, AOX1, C3, TDO2, TF, P4HB, RBP5, CYP4A11, PLA2G12B, PCK1, HNF4A, C1orf115, RP5-966M1.6, FGB, C2, FURIN, ITIH4, TMEM176A, BAAT, C1S, HABP2, ORM2,
HGD, A1CF, CYP8B1, SLC39A14, SAA4, SERPINF2, C3P1, F11, PON1, PRODH2, ANG, FTCD, SERPINA4, CFHR1, CYP2A6, SERPING1, SEC16B, SLC22A1, AMBP, SERPINA1, HAO1, ADH1A, RP4-608O15.3, C8B, RBP4,
KNG1, CYP2C9, UGT2B4, C4A, HAO2, APOC2, HPN, RARRES2, AGXT2, SLCO1B1, KHK, OTC, SLC22A7, HGFAC, C5, NAT2, APOC3, ARG1, CFB, SLC10A1, RP11-903H12.5, PCK2, ABCG8, UROC1, G6PC1,
ACSM5, UGT1A4, F5, FGA, MST1, CREB3L3, CYP2J2, CYP2C18, CFH, TM4SF5, CYP4F12, ADH6, APCS, SLC2A2, DPYS, HRG, APOH, GBP7, MLXIPL, SLC25A47, GPT, C1RL, ANGPTL3, ITIH2, SLC17A4,
CFHR5, CES1, VTN, AZGP1, SDF4, C1R, C8A, CES2, UGT2B15, CERS2, RRBP1, F9, APOC4, H6PD, C4B, FGL1, APOC4-APOC2, PLG, PAH, TMPRSS6, SELENOP, AKR7A3, MAT1A, ALDH4A1, UGT1A9,
CYP2E1, MASP2, BHMT, CPB2, AFM, ITIH3, F13B, HPX, SERPINA7, UGT2B7, HP, C4BPA, ACSM2A, ABCB4, MTARC2, AGXT, SLC28A1, ANPEP, MBL2, GLYCTK, ASL, MTND4P20, NR1I2, SLC38A3, FMO3,
GNMT, SERPINC1, ACSM2B, INHBC, HPD, NUCB1, GLYAT, TMBIM1, PROC, APOA5, APOC1, GATM, CYP4F2, MAOB, ORM1, CYP2C8, PLGLB2, AKR1C4, OAF, ADH1B, ALB, SLC39A5, FETUB, POR, ANGPTL8,
ADH1C, ENTPD5, SERPINA11, ALDOB, NR1H4, ATRN, UGT2B10, ITIH1, AADAC, ACOX2, ACOT12, F7, HSD17B6, TST, F2, BHMT2, C6, EPHX1, HPR, ASGR1, GJB1, GYS2, MGAT4B, ASGR2, CFHR2
